mono-olein transacylation activity
Canis lupus familiaris, Gene Ontology annotations

Catalysis of the reaction: mono-olein + mono-olein = diolein + glycerol. Mono-olein, also known as mono-oleoylglycerol, is the monoglyceride formed from oleic acid, 9-octodecenoic acid; diolein is also known as dioleoylglycerol.

Identifier: GO:0051264
Synonyms: acyl-CoA-independent mono-olein transacylation; MOG transacylation; mono-oleoylglycerol O-acyltransferase activity; mono-oleoylglycerol transacylase activity; monoolein transacylation; monooleoylglycerol O-acyltransferase activity
Parent terms: is a acylglycerol O-acyltransferase activity
Aspect: molecular function
Evidence codes: IEA electronic annotation

Genes annotated directly (2):
- PNPLA3 (patatin like phospholipase domain containing 3): enables, IEA
- PNPLA2 (patatin like phospholipase domain containing 2): enables, IEA
